# Miyoshi muscular dystrophy 3

Organism: Caenorhabditis elegans
Source: Alliance of Genome Resources disease annotations
Evidence codes: IEA electronic annotation

A Miyoshi muscular dystrophy that has material basis in mutation in the ANO5 gene on chromosome 11p14.

Associated genes (1):
- anoh-1 (Anoctamin): implicated via orthology, IEA based on ANO5 (Hsa)

Identifier: DOID:0070201
Synonyms: Miyoshi myopathy 3; MMD3
Parent terms: is a autosomal recessive disease; is a Miyoshi muscular dystrophy
